CSF1R
Homo sapiens, Harmonizome dataset KEA Substrates of Kinases

colony stimulating factor 1 receptor. The protein encoded by this gene is the receptor for colony stimulating factor 1, a cytokine which controls the production, differentiation, and function of macrophages. This receptor mediates most if not all of the biological effects of this cytokine. Ligand binding activates the receptor kinase through a process of oligomerization and transphosphorylation. The encoded protein is a tyrosine kinase transmembrane receptor and member of the CSF1/PDGF receptor family of tyrosine-protein kinases. Mutations in this gene have been associated with a predisposition to myeloid malignancy. The first intron of this gene contains a transcriptionally inactive ribosomal protein L7 processed pseudogene oriented in the opposite direction. Alternative splicing results in multiple transcript variants. [provided by RefSeq, Dec 2013] (NCBI Entrez Gene Database, 1436)

Link: http://www.ncbi.nlm.nih.gov/gene/1436
Set type: kinase
Association: substrate-kinase associations from low-throughput or high-throughput phosphoproteomics data
Measurement: association by data aggregation

Genes (8):
- FLT3 (fms related receptor tyrosine kinase 3)
- HCLS1 (hematopoietic cell-specific Lyn substrate 1)
- MAP4K1 (mitogen-activated protein kinase kinase kinase kinase 1)
- VAV2 (vav guanine nucleotide exchange factor 2)
- IRS1 (insulin receptor substrate 1)
- PTK2 (protein tyrosine kinase 2)
- CSF1R (colony stimulating factor 1 receptor)
- SKAP2 (src kinase associated phosphoprotein 2)
